Organism: Homo sapiens
Source: Harmonizome
Gene-disease associations sourced from curated repositories, GWAS catalogues, animal models and the scientific literature

## Malignant Rhabdoid Tumor, Somatic
Genes: SMARCB1

## Odonto-Onycho-Dermal Dysplasia
Genes: WNT10A

## Polyneuropathy, Familial
Genes: EPO, FAP, PNPLA6, SCP2, TTR

## Anal Warts
Genes: SPEN

## Myocardial Reinfarction
Genes: SERPINA5

## Dermatophilosis Due To Dermatophilus Congolensis
Genes: SHARPIN

## Chromosome 2, Trisomy 2P
Genes: ALK, PREB, SHH

## Glabellar Hemangioma
Genes: ASXL1, ASXL2, FOXP1, MORC2, SLC26A2, TBX2

## 6 Alpha Mercaptopurine Sensitivity
Genes: TPMT

## Tinea Corporis (Disorder)
Genes: DEFB4A, DEFB4B, SQLE

## Acute Bacterial Peritonitis
Genes: CCL18, NLRP3

## Torg-Winchester Syndrome
Genes: DACT1, LPCAT2, MMP2, SALL1

## Cardiac Dilatation
Genes: ADAM10, ADAM15, OGN, TNF

## Tenosynovitis Of Hand
Genes: CRP

## Preterm Premature Rupture Of Fetal Membranes
Genes: FAS, MMP3, PAEP, SFTPC, TNF

## Explosive Personality Disorder
Genes: PRL

## Intestinal Angioedema
Genes: ACE

## Symphalangism-Brachydactyly Syndrome
Genes: FGF9, GDF5, NOG

## Two-Raphe Bicuspid Aortic Valve
Genes: FLNC

## Acute Interstitial Nephritis
Genes: CCL2, CNR1, IL9, PTGS2, TNF, WNT10A

## Slowly Progressive Insulin Dependent Diabetes
Genes: ABCC8, GCG, HLA-DRB1, RBM45

## Addicted To Heroin
Genes: BDNF

## Functional Diarrhoea (Due To Spastic Colon)
Genes: ABCC2

## Cancer Of Nose
Genes: GADD45G, MMP2

## Encephalocraniocutaneous Lipomatosis
Genes: FGFR1, FRS2, IKBKG, KRAS, NF1

## Pancreatic Acinar Atrophy
Genes: MB

## Retinal Nonperfusion
Genes: VEGFA, VSIR, WASF1

## Nonorganic Sleep Wake Cycle Disorders
Genes: AANAT, BHLHE40, CRY1, NFIL3, RORC

## Leydig Cell Neoplasia
Genes: INSL3, MC2R, MRAP, NNT, STAR, TXNRD2

## Accessory Carpal Bones
The presence of more than the normal number of carpal bones. (Human Phenotype Ontology, HP_0004232)
Genes: FLNA, FLNB


Collection: DisGeNET Gene-Disease Associations
